Organism: Saccharomyces cerevisiae S288C
Source: Saccharomyces Genome Database phenotype annotations

Genes whose perturbation gives this phenotype (6):
- ATG5 (Atg5p): null, classical genetics, nitrogen starvation, depletion of NAD(H) levels in the nitrogen-deprived null mutant; partially rescued by the addition o PMID:36413951
- FEN2 (Fen2p): null, classical genetics, paraquat (200μg/ml), significant decrease in NADH levels in the null mutant treated with paraquat relative to wt PMID:41260035
- FLX1 (flavin adenine dinucleotide transporter FLX1): null, classical genetics, nonfermentable carbon source | stationary phase PMID:29902190
- NAT3 (peptide alpha-N-acetyltransferase complex B subunit NAT3): null, classical genetics PMID:32299909
- NMA1 (nicotinamide-nucleotide adenylyltransferase NMA1): null, classical genetics PMID:32299909; null, classical genetics, significant reduction in NADH levels relative to wt, during nutrient-abundant early log phase and nu PMID:41999890
- POF1 (nicotinamide-nucleotide adenylyltransferase): null, classical genetics, slight decrease in NADH levels relative to wt, during nutrient-abundant early log phase but no chang PMID:41999890; overexpression, classical genetics, slight decrease in NADH levels relative to wt, during nutrient-abundant early log phase but no chang PMID:41999890

Phenotype: chemical compound accumulation: decreased (NADH)
Parent terms: is a chemical compound accumulation: decreased
